Organism: Arabidopsis thaliana
Source: Gene Ontology annotations
Aspect: biological process
Evidence codes: IBA biological aspect of ancestor; IEA electronic annotation; IMP mutant phenotype

Genes annotated directly (5):
- AT5G54090 (DNA mismatch repair protein MutS, type 2): involved in, IEA
- AT1G79950 (RAD3-like DNA-binding helicase protein): acts upstream of or within, IMP PMID:25516598 | involved in, IMP PMID:25595823; IBA
- SKP1 (S phase kinase-associated protein 1): acts upstream of or within, IMP PMID:16283376
- OSB1 (Primosome PriB/single-strand DNA-binding protein): acts upstream of or within, IMP PMID:17189341
- AT1G65070 (DNA mismatch repair protein MutS, type 2): involved in, IEA

Genes annotated directly: involved in, IBA (4):
AT1G06760, AT2G30620, HMGA, HON4

Further genes annotated to more specific terms (5):
- AT3G27120 (P-loop containing nucleoside triphosphate hydrolases superfamily protein)
- AT1G08390 (recQ-mediated instability-like protein)
- AT1G04650 (holliday junction resolvase)
- MSH2 (MUTS homolog 2)
- FANCM (DEAD/DEAH box RNA helicase family protein)

GO term: negative regulation of DNA recombination
Any process that stops, prevents, or reduces the frequency, rate or extent of DNA recombination.
Identifier: GO:0045910
Synonyms: down regulation of DNA recombination; down-regulation of DNA recombination; downregulation of DNA recombination
Parent terms: is a regulation of DNA recombination; is a negative regulation of DNA metabolic process
Regulates: negatively regulates DNA recombination
Child terms with annotated genes: negative regulation of reciprocal meiotic recombination (4); negative regulation of double-strand break repair via homologous recombination (1)
